LIG4 (Homo sapiens): relations recorded in curated interaction databases

LIG4 interacts with ACTG1 (BioGRID) [PMID 22990118]; AFTPH (BioGRID) [PMID 22990118]; AGAP4 (BioGRID) [PMID 22990118]; AGO2 (BioGRID) [PMID 24778252]; AHNAK (BioGRID) [PMID 35831314]; ALDOA (BioGRID) [PMID 22990118]; ALMS1 (BioGRID) [PMID 22990118]; AMZ2P1 (BioGRID) [PMID 22990118]; ANAPC10 (BioGRID) [PMID 22990118]; APEX1 (BioGRID) [PMID 28986522]; APLF (IntAct/BioGRID/HPRD) [PMID 17396150, 23178593, 26186194, 28514442, 33961781]; APTX (BioGRID) [PMID 33961781]; ASPM (BioGRID) [PMID 22990118]; ATM (BioGRID) [PMID 10608806]; ATOSA (BioGRID) [PMID 22990118]; ATP6V0D1 (BioGRID) [PMID 22990118]; ATR (BioGRID) [PMID 10608806]; B9D1 (BioGRID) [PMID 22990118]; BBOF1 (BioGRID) [PMID 22990118]; BTG1 (BioGRID) [PMID 22990118]; CAP1 (BioGRID) [PMID 22990118]; CIAO1 (BioGRID) [PMID 37689310]; CLU (BioGRID) [PMID 22990118]; COA7 (BioGRID) [PMID 22990118]; COL1A2 (BioGRID) [PMID 22990118].
LIG4 interacts with COMMD1 (BioGRID) [PMID 22990118]; CPNE1 (BioGRID) [PMID 22990118]; CRBN (BioGRID) [PMID 24292625]; CREBBP (BioGRID) [PMID 22990118]; CSNK1A1 (IntAct/BioGRID) [PMID 32707033, 35271311]; CSNK1D (IntAct/BioGRID) [PMID 32707033]; CTSD (BioGRID) [PMID 22990118]; CTSK (BioGRID) [PMID 22990118]; DCLRE1C (IntAct) [PMID 22529269, 23219551]; DDX19A (BioGRID) [PMID 22990118]; DDX39A (BioGRID) [PMID 32393512]; DGUOK (BioGRID) [PMID 22990118]; DPP3 (BioGRID) [PMID 22990118]; EEF1A1 (BioGRID) [PMID 22990118]; EIF2AK1 (BioGRID) [PMID 22990118]; EIF3I (BioGRID) [PMID 22990118]; EIF4A1 (BioGRID) [PMID 22990118]; EIF4G3 (BioGRID) [PMID 22990118]; ENO1 (BioGRID) [PMID 22990118]; ETF1 (BioGRID) [PMID 22990118]; FBLL1 (BioGRID) [PMID 22990118]; FBXW7 (BioGRID) [PMID 26774286]; FIP1L1 (BioGRID) [PMID 22990118]; FLNA (BioGRID) [PMID 22990118]; FOXB1 (IntAct/BioGRID) [PMID 25609649].
LIG4 interacts with GAPDH (BioGRID) [PMID 22990118]; GGH (BioGRID) [PMID 22990118]; GPANK1 (BioGRID) [PMID 22990118]; GRHPR (BioGRID) [PMID 22990118]; GSTP1 (BioGRID) [PMID 22990118]; GUSBP3 (BioGRID) [PMID 22990118]; GZMK (IntAct/BioGRID) [PMID 21988832]; HIC2 (BioGRID) [PMID 22990118]; HK1 (BioGRID) [PMID 22990118]; HMGN1 (BioGRID) [PMID 22990118]; HNRNPA1 (BioGRID) [PMID 22990118]; HNRNPA2B1 (BioGRID) [PMID 22990118]; IFFO1 (IntAct) [PMID 31548606]; IPP (BioGRID) [PMID 22990118]; KDELR1 (BioGRID) [PMID 22990118]; KIF3A (BioGRID) [PMID 22990118]; LAP3 (BioGRID) [PMID 22990118]; LDHA (BioGRID) [PMID 22990118]; LDHB (BioGRID) [PMID 22990118]; LDHC (BioGRID) [PMID 22990118]; MAP2K2 (BioGRID) [PMID 22990118]; MCM4 (BioGRID) [PMID 22990118]; MCRS1 (BioGRID) [PMID 22990118]; MICAL3 (BioGRID) [PMID 22990118]; MRE11 (BioGRID) [PMID 35831314].
LIG4 interacts with MRPS18C (BioGRID) [PMID 22990118]; MT-CO1 (BioGRID) [PMID 22990118]; MT-CO2 (BioGRID) [PMID 22990118]; MT-CO3 (BioGRID) [PMID 22990118]; MT-ND1 (BioGRID) [PMID 22990118]; MT-ND4 (BioGRID) [PMID 22990118]; MT-ND5 (BioGRID) [PMID 22990118]; MYL12A (BioGRID) [PMID 22990118]; MYO18B (BioGRID) [PMID 35831314]; NBN (BioGRID) [PMID 35831314]; NDUFA13 (BioGRID) [PMID 22990118]; NDUFB10 (BioGRID) [PMID 22990118]; NEU1 (BioGRID) [PMID 22990118]; NHEJ1 (IntAct/DIP/BioGRID/HPRD) [PMID 16439205, 17567543, 21070942, 22658747, 31548606]; NKX2-1 (BioGRID) [PMID 28192407]; NOMO3 (BioGRID) [PMID 22990118]; NPC2 (BioGRID) [PMID 22990118]; OGFOD1 (BioGRID) [PMID 22990118]; OSTM1 (BioGRID) [PMID 22990118]; OXR1 (BioGRID) [PMID 22990118]; PA2G4 (BioGRID) [PMID 22990118]; PALLD (BioGRID) [PMID 22990118]; PAXX (IntAct) [PMID 31548606]; PEX10 (BioGRID) [PMID 22990118]; PFN1 (BioGRID) [PMID 22990118].
LIG4 interacts with PGP (BioGRID) [PMID 22990118]; PHF10 (IntAct/BioGRID) [PMID 21988832]; PLEKHA4 (BioGRID) [PMID 31091453]; PNKP (IntAct/BioGRID) [PMID 15385968, 17353931]; PPIA (BioGRID) [PMID 22990118]; PPP1R18 (BioGRID) [PMID 22990118]; PRKDC (IntAct/BioGRID/HPRD) [PMID 10608806, 15194694, 22529269, 35831314]; PSMA6 (BioGRID) [PMID 22990118]; RAD50 (BioGRID) [PMID 35831314]; RBM5 (BioGRID) [PMID 22990118]; RHBDD2 (BioGRID) [PMID 22990118]; RPL11 (BioGRID) [PMID 22990118]; RPS19BP1 (BioGRID) [PMID 22990118]; RUVBL2 (BioGRID) [PMID 22990118]; SEMA4G (BioGRID) [PMID 22990118]; SLC16A3 (BioGRID) [PMID 22990118]; SLFN11 (BioGRID) [PMID 33536335]; SMC2 (BioGRID/HPRD) [PMID 12589063, 35831314]; SMC4 (BioGRID) [PMID 35831314]; SNX3 (BioGRID) [PMID 22990118]; SOWAHC (BioGRID) [PMID 22990118]; SRSF2 (BioGRID) [PMID 22990118]; STRN3 (BioGRID) [PMID 22990118]; SYCP3 (BioGRID) [PMID 22990118]; TAGLN2 (BioGRID) [PMID 22990118].
LIG4 interacts with TGM3 (BioGRID) [PMID 22990118]; THOC5 (BioGRID) [PMID 22990118]; TLE4 (BioGRID) [PMID 22990118]; TOP1 (BioGRID) [PMID 12549820]; TP53BP1 (BioGRID) [PMID 22990118]; TPI1 (BioGRID) [PMID 22990118]; TPT1 (BioGRID) [PMID 22990118]; TRAPPC3 (BioGRID) [PMID 22990118]; TRIM67 (BioGRID) [PMID 36215168]; TSFM (IntAct/BioGRID) [PMID 21988832]; UBB (BioGRID) [PMID 22990118]; UBE2L3 (BioGRID) [PMID 22990118]; UFSP2 (BioGRID) [PMID 22990118]; UNC119 (BioGRID) [PMID 22990118]; VKORC1 (BioGRID) [PMID 22990118]; WARS1 (BioGRID) [PMID 22990118]; WBP1L (BioGRID) [PMID 22990118]; WDR20 (BioGRID) [PMID 22990118]; XRCC4 (BIND/IntAct/DIP/BioGRID/HPRD) [PMID 9242410, 9259561, 9705934, 10757784, 11702069, 11809878 and 17 more]; XRCC5 (IntAct/BioGRID/HPRD) [PMID 10757784, 15520013, 26774286, 31548606, 35831314]; XRCC6 (IntAct/BioGRID/HPRD) [PMID 10757784, 15520013, 22990118, 26496610, 35831314]; ZFAND2A (BioGRID) [PMID 22990118]; ZNF428 (BioGRID) [PMID 22990118]; ZSCAN18 (IntAct/BioGRID) [PMID 21988832]; ZWINT (BioGRID) [PMID 22990118].
LIG4 is in a complex with AHNAK (CORUM) [PMID 15177040]; MRE11 (CORUM) [PMID 11809878]; NBN (CORUM) [PMID 11809878]; NHEJ1 (CORUM) [PMID 16439205]; PNKP (CORUM) [PMID 15385968]; RAD50 (CORUM) [PMID 11809878]; SMC2 (CORUM) [PMID 12589063]; SMC4 (CORUM) [PMID 12589063]; XRCC1 (CORUM) [PMID 7760816]; XRCC4 (IntAct/CORUM) [PMID 9242410, 9259561, 10854421, 10945980, 11702069, 11809878 and 7 more]; XRCC5 (CORUM) [PMID 11809878]; XRCC6 (CORUM) [PMID 11809878].